Phenotype: Increased circulating aldosterone concentration
Species: Homo sapiens
Database: Human Phenotype Ontology gene annotations
Description: Overproduction of the mineralocorticoid aldosterone by the adrenal cortex.
Identifier: HP:0000859
Synonyms: Elevated plasma aldosterone; Increased aldosterone; Increased aldosterone production; Mineralocorticoid excess
Parent terms: is a Abnormal circulating aldosterone concentration
Child terms with annotated genes: Primary hyperaldosteronism (8)

Genes with this phenotype in their diseases (32):
- KCNJ10 (potassium inwardly rectifying channel subfamily J member 10): EAST syndrome (OMIM:612780); EAST syndrome (ORPHA:199343, very frequent)
- CTNNB1 (catenin beta 1): Adrenocortical carcinoma (ORPHA:1501, frequent)
- CLCNKB (chloride voltage-gated channel Kb): Bartter syndrome type 4 (ORPHA:89938, very frequent); Bartter disease type 4B (OMIM:613090); Bartter disease type 3 (OMIM:607364)
- PRKAR1A (protein kinase cAMP-dependent type I regulatory subunit alpha): Adrenocortical carcinoma (ORPHA:1501, frequent)
- CACNA1H (calcium voltage-gated channel subunit alpha1 H): hyperaldosteronism, familial, type IV (OMIM:617027, 5/5)
- ARMC5 (armadillo repeat containing 5): Cushing syndrome due to bilateral macronodular adrenocortical disease (ORPHA:189427, very rare)
- ZNRF3 (zinc and ring finger 3): Adrenocortical carcinoma (ORPHA:1501, frequent)
- CYP11B2 (cytochrome P450 family 11 subfamily B member 2): Familial hyperaldosteronism type I (ORPHA:403, frequent)
- INSR (insulin receptor): Donohue syndrome (ORPHA:508, occasional)
- KCNJ16 (potassium inwardly rectifying channel subfamily J member 16): hypokalemic tubulopathy and deafness (OMIM:619406, 5/7)
- KCNJ2 (potassium inwardly rectifying channel subfamily J member 2): Andersen-Tawil syndrome (ORPHA:37553, occasional)
- KCNJ5 (potassium inwardly rectifying channel subfamily J member 5): familial hyperaldosteronism type III (OMIM:613677, 3/3); Andersen-Tawil syndrome (ORPHA:37553, occasional)
- SLC12A1 (solute carrier family 12 member 1): Bartter disease type 1 (OMIM:601678, 5/5)
- CLCNKA (chloride voltage-gated channel Ka): Bartter syndrome type 4 (ORPHA:89938, very frequent); Bartter disease type 4B (OMIM:613090)
- TP53 (tumor protein p53): Adrenocortical carcinoma (ORPHA:1501, frequent)
- CYP11B1 (cytochrome P450 family 11 subfamily B member 1): Familial hyperaldosteronism type I (ORPHA:403, frequent); glucocorticoid-remediable aldosteronism (OMIM:103900)
- RRAGD (Ras related GTP binding D): Kidney tubulopathy-dilated cardiomyopathy syndrome (ORPHA:73224, frequent)
- SCNN1A (sodium channel epithelial 1 subunit alpha): pseudohypoaldosteronism, type IB1, autosomal recessive (OMIM:264350, 10/10)
- CYP11A1 (cytochrome P450 family 11 subfamily A member 1): Congenital adrenal insufficiency with 46, XY sex reversal OR 46,XY disorder of sex development-adrenal insufficiency due to CYP11A1 deficiency (OMIM:613743)
- SCNN1G (sodium channel epithelial 1 subunit gamma): PSEUDOHYPOALDOSTERONISM, TYPE IB3, AUTOSOMAL RECESSIVE (OMIM:620126, 1/1)
- BSND (barttin CLCNK type accessory subunit beta): Bartter syndrome type 4 (ORPHA:89938, very frequent); Bartter disease type 4A (OMIM:602522)
- CDKN2A (cyclin dependent kinase inhibitor 2A): Adrenocortical carcinoma (ORPHA:1501, frequent)
- SCNN1B (sodium channel epithelial 1 subunit beta): pseudohypoaldosteronism, type IB2, autosomal recessive (OMIM:620125)
- OCRL (OCRL inositol polyphosphate-5-phosphatase): Oculocerebrorenal syndrome of Lowe (ORPHA:534, occasional)
- NR3C2 (nuclear receptor subfamily 3 group C member 2): autosomal dominant pseudohypoaldosteronism type 1 (OMIM:177735)
- CACNA1D (calcium voltage-gated channel subunit alpha1 D): Primary hyperaldosteronism-seizures-neurological abnormalities syndrome (ORPHA:369929, obligate)
- CLCN2 (chloride voltage-gated channel 2): familial hyperaldosteronism type II (OMIM:605635)
- SLC26A3 (solute carrier family 26 member 3): congenital secretory chloride diarrhea 1 (OMIM:214700, 2/2)
- KCNJ1 (potassium inwardly rectifying channel subfamily J member 1): Bartter disease type 2 (OMIM:241200, 9/9)
- KDM1A (lysine demethylase 1A): Cushing syndrome due to bilateral macronodular adrenocortical disease (ORPHA:189427, very rare)
- TERT (telomerase reverse transcriptase): Adrenocortical carcinoma (ORPHA:1501, frequent)
- GNAS (GNAS complex locus): Cushing syndrome due to bilateral macronodular adrenocortical disease (ORPHA:189427, very rare)

Further genes annotated to more specific terms (1):
SLC12A3
